PTPN1
Homo sapiens, miEAA, miRTarBase mature

microRNAs (45):
- hsa-miR-6134
- hsa-miR-1-3p
- hsa-miR-210-3p
- hsa-miR-6880-5p
- hsa-miR-3150b-3p
- hsa-miR-548bb-5p
- hsa-miR-7847-3p
- hsa-miR-6748-5p
- hsa-miR-548y
- hsa-miR-548h-5p
- hsa-miR-548i
- hsa-miR-548ay-5p
- hsa-miR-3973
- hsa-miR-548d-5p
- hsa-miR-548a-5p
- hsa-miR-3689d
- hsa-miR-548b-5p
- hsa-miR-26b-5p
- hsa-miR-4483
- hsa-miR-6745
- hsa-miR-548c-5p
- hsa-miR-375-3p
- hsa-miR-4784
- hsa-miR-548as-5p
- hsa-miR-6851-5p
- hsa-miR-548aq-5p
- hsa-miR-6756-5p
- hsa-miR-548ap-5p
- hsa-miR-122-5p
- hsa-miR-548am-5p
- hsa-miR-548w
- hsa-miR-194-3p
- hsa-miR-548ar-5p
- hsa-miR-548o-5p
- hsa-miR-548j-5p
- hsa-miR-548ae-5p
- hsa-miR-548ak
- hsa-miR-1293
- hsa-miR-548ab
- hsa-miR-548ad-5p
- hsa-miR-559
- hsa-miR-548au-5p
- hsa-miR-6766-5p
- hsa-miR-362-3p
- hsa-miR-363-5p
